Organism: Homo sapiens
Source: Enrichr library DisGeNET
Set type: genes associated with a disease
Resource: https://www.disgenet.org

Genes (61):
ACTG1, ALG12, AMPD2, ARID1A, ARID1B, ATR, BCOR, BRPF1, CILK1, COL11A1, COLEC10, CPLX1, CREBBP, CTBP1, CUL4B, DOCK7, EBP, EFEMP2, EHMT1, EP300, ERCC6, ERCC8, ETFA, ETFB, ETFDH,
FGFR2, FGFRL1, FLNA, FRAS1, FREM2, GRIP1, HMGB3, KIAA0586, LETM1, LMNA, MEOX1, NAA10, NANS, NSD2, PLOD3, POR, PORCN, PSAT1, PTF1A, RAB23, RNU4ATAC, RPS23, SKI, SMG9, SMS,
TBX15, TCOF1, TFAP2A, TGDS, TWIST2, WAC, WDR35, WFS1, ZBTB18, ZMPSTE24, ZNF148

Gene set: Abnormality of the pinna
